Compound: BOMEDEMSTAT
Species: Homo sapiens
Database: DGIdb

Targets (4):
- DNASE1L3 (deoxyribonuclease 1L3): TTD
- JAK2 (Janus kinase 2): JAX-CKB
- KDM1A (lysine demethylase 1A): inhibitor; ChEMBL
- TP53 (tumor protein p53): JAX-CKB
